Organism: Canis lupus familiaris
Source: Gene Ontology annotations
Aspect: molecular function
Evidence codes: IBA biological aspect of ancestor; IEA electronic annotation; ISS sequence or structural similarity

Genes annotated directly (4):
- PDCD11 (programmed cell death 11): enables, IBA
- PRKDC (protein kinase, DNA-activated, catalytic subunit): enables, ISS
- RRP9 (ribosomal RNA processing 9, U3 small nucleolar RNA binding protein): contributes to, IEA | enables, IEA; IBA
- UTP25 (UTP25 small subunit processome component): enables, IEA; IBA

Genes annotated directly: enables, IEA (6):
BMS1, DHX37, ISG20, LOC610048, TBL3, XRCC5

GO term: U3 snoRNA binding
Binding to a U3 small nucleolar RNA.
Identifier: GO:0034511
Parent terms: is a snoRNA binding
